Organism: Xenopus tropicalis
Source: Alliance of Genome Resources disease annotations
Evidence codes: IEA electronic annotation

Associated genes (1):
- tmem126a (transmembrane protein 126A): implicated via orthology, IEA based on TMEM126A (Hsa)

Disease: optic atrophy 7
An optic atrophy characterized by juvenile onset, severe bilateral deficiency in visual acuity, optic disc pallor, and central scotoma that has material basis in homozygous or compound heterozygous mutation in the TMEM126A gene on chromosome 11q14.1.
Identifier: DOID:0111437
Synonyms: AUTOSOMAL RECESSIVE OPTIC ATROPHY, OPA7 TYPE; OPA7; optic atrophy 7 with or without auditory neuropathy; TMEM126A-RELATED DISORDERS
Parent terms: is a autosomal recessive disease; is a Hereditary Optic Atrophies
